Organism: Homo sapiens
Source: Harmonizome dataset CCLE Cell Line Gene Mutation Profiles
Set type: cell line
Association: gene-cell line associations by mutation of gene in cell line
Measurement: gene mutation by hybrid capture sequencing

Genes (68):
STK31, GPC3, TRIP13, NCAM1, MED13L, AFF1, MDM2, CACNB2, TEC, CEP43, COL3A1, STK25, RASGRF1, LATS2, ADAMTS20, MGA, PAX3, MAP3K5, BIK, LMO1, NF2, AAK1, PTK6, EPHA6, TP53,
ILK, AKAP12, SIK1, NPR1, NEK10, XPO4, ADAM28, TP63, FOXP1, CLTCL1, BRAF, DDR1, SMARCA4, MTUS2, VEGFC, NEK3, NFATC1, HSP90B1, ITPR2, TMEM123, ASPH, PIK3C2G, FLI1, PDGFRB, RASGRF2,
MAP3K1, ITGB4, ERBB3, TTN, CAMK2G, AURKC, DST, CHD9, RECQL4, RFC4, GUCY2C, CARD10, MLF1, NR1H2, MAML3, PRKDC, CTBP2, PDE4DIP

Gene list: 8505C
Established from undifferentiated thyroid carcinomas of a 78 year old female patient. (BRENDA Tissue and Enzyme Source Ontology, BTO_0005550)
